Organism: Rattus norvegicus
Source: Gene Ontology annotations
Aspect: cellular component
Evidence codes: IEA electronic annotation; ISO sequence orthology

Genes annotated directly (4):
- Birc5 (baculoviral IAP repeat-containing 5): part of, ISO
- Birc2 (baculoviral IAP repeat-containing 2): part of, IEA; ISO
- Diablo (diablo, IAP-binding mitochondrial protein): part of, ISO
- Diablol1 (diablo, IAP-binding mitochondrial protein like 1): part of, ISO

GO term: survivin complex
A protein complex that negatively regulates apoptotic processes. Complex contains a component which belongs to the family of baculoviral IAP (inhibitor of apoptosis) repeat-containing proteins.
Identifier: GO:1990713
Synonyms: Baculoviral IAP repeat-containing protein 5 complex
Parent terms: is a nuclear protein-containing complex
